Set: rassf5
Organism: Homo sapiens
Source: Harmonizome dataset GeneRIF Biological Term Annotations
Set type: biological term
Association: gene-biological term associations from literature-supported statements describing functions of genes
Measurement: association by literature curation
Ras association (RalGDS/AF-6) domain family member 5. This gene is a member of the Ras association domain family. It functions as a tumor suppressor, and is inactivated in a variety of cancers. The encoded protein localizes to centrosomes and microtubules, and associates with the GTP-activated forms of Ras, Rap1, and several other Ras-like small GTPases. The protein regulates lymphocyte adhesion and suppresses cell growth in response to activated Rap1 or Ras. Multiple transcript variants encoding different isoforms have been found for this gene. [provided by RefSeq, Jul 2008] (NCBI Entrez Gene Database, 83593)

Genes (6):
- ITCH (itchy E3 ubiquitin protein ligase)
- LCK (LCK proto-oncogene, Src family tyrosine kinase)
- RASSF5 (Ras association domain family member 5)
- RASSF6 (Ras association domain family member 6)
- RASSF7 (Ras association domain family member 7)
- STK3 (serine/threonine kinase 3)
